# squamous cell neoplasm

Organism: Mus musculus
Source: Alliance of Genome Resources disease annotations
Further genes annotated only to more specific terms: 412
Evidence codes: IEA electronic annotation

A cell type benign neoplasm composed_of epithelial cells located in the ectodermal or endodermal cells linking body cavities.

Associated genes (1):
- Strap (serine/threonine kinase receptor associated protein): implicated via orthology, IEA based on STRAP (Hsa)

Identifier: DOID:3168
Synonyms: epidermoid cell tumor; squamous cell neoplasms; squamous cell tumor
Parent terms: is a cell type benign neoplasm; is a Glandular and Epithelial Neoplasms
Child terms with annotated genes: acanthoma (2); squamous cell carcinoma (346); papilloma (75); papillary carcinoma (6)
